# nuclear type mitochondrial complex I deficiency 23

Organism: Drosophila melanogaster
Source: Alliance of Genome Resources disease annotations
Evidence codes: IEA electronic annotation

A nuclear type mitochondrial complex I deficiency that has material basis in homozygous or compound heterozygous mutation in the NDUFA12 gene on chromosome 12q22.

Associated genes (1):
- ND-B17.2 (NADH dehydrogenase (ubiquinone) B17.2 subunit): implicated via orthology, IEA based on NDUFA12 (Hsa)

Identifier: DOID:0112087
Synonyms: MC1DN23
Parent terms: is a autosomal recessive disease; is a nuclear type mitochondrial complex I deficiency
